skeletal muscle fiber differentiation
Xenopus laevis, Gene Ontology annotations

The process in which a relatively unspecialized cell acquires specialized features of a skeletal muscle fiber cell. Skeletal muscle fiber differentiation starts with myoblast fusion and the appearance of specific cell markers (this is the cell development step). Then individual skeletal muscle fibers fuse to form bigger myotubes and start to contract.

Identifier: GO:0098528
Parent terms: is a myotube differentiation; is a skeletal muscle cell differentiation
Aspect: biological process
Evidence codes: ISS sequence or structural similarity

Genes annotated directly (1):
- klhl40.S (kelch like family member 40 S homeolog): acts upstream of or within, ISS
